Organism: Mus musculus
Source: CellMarker 2.0
Tissue: Heart
Condition: normal

Marker genes (10):
- Thbs: experiment (PMID 34637330)
- Dkk3 (dickkopf WNT signaling pathway inhibitor 3): experiment (PMID 34637330)
- Cthrc1 (collagen triple helix repeat containing 1): experiment (PMID 32130914)
- Pdgfra (platelet derived growth factor receptor, alpha polypeptide): experiment (PMID 30912746)
- Tnc (tenascin C): experiment (PMID 32130914)
- Fn1 (fibronectin 1): reported as Fn; experiment (PMID 30912746)
- GFP: experiment (PMID 30912746)
- Col1a1 (collagen, type I, alpha 1): experiment (PMID 30912746)
- Acta2 (actin alpha 2, smooth muscle, aorta): experiment (PMID 32130914)
- Ptn (pleiotrophin): experiment (PMID 34637330)

Cell type: Myofibroblast, Heart
Cell Ontology: CL:0000186
Papers: Single-cell expression profiling reveals dynamic flux of cardiac stromal, vascular and immune cells in health and injury. eLife 2019 (PMID 30912746) | Dynamic Interstitial Cell Response during Myocardial Infarction Predicts Resilience to Rupture in Genetically Diverse Mice. Cell reports 2020 (PMID 32130914) | NF-κB activation in cardiac fibroblasts results in the recruitment of inflammatory Ly6C hi monocytes in pressure-overloaded hearts. Science signaling 2021 (PMID 34637330)
